Organism: Homo sapiens
Source: Harmonizome dataset GO Biological Process Annotations 2023
Set type: biological process
Association: gene-biological process associations from curated gene annotations
Measurement: association by literature curation

Genes (20):
ADCYAP1, ANXA1, CAMK2G, CLTRN, CYB5R4, FAM3B, GAL, KLRG1, NEUROD1, PARK7, PDX1, PTPRN, PTPRN2, RAB11B, RAB11FIP2, RAB11FIP5, RIMS2, SELENOT, SLC30A8, SNX19

Gene set: insulin secretion
The regulated release of proinsulin from secretory granules (B granules) in the B cells of the pancreas; accompanied by cleavage of proinsulin to form mature insulin. (Gene Ontology, GO_0030073)
Link: http://amigo.geneontology.org/amigo/term/GO_0030073
